# Damseh-Danson neurodevelopmental disorder

Organism: Xenopus laevis
Source: Alliance of Genome Resources disease annotations
Evidence codes: IEA electronic annotation

An autosomal recessive intellectual developmental disability that is characterized by global developmental delay apparent from infancy and that has material basis in homozygous or compound heterozygous mutation in the SNX27 gene on chromosome 1q21.

Associated genes (2):
- snx27.L (sorting nexin family member 27 L homeolog): implicated via orthology, IEA based on SNX27 (Hsa)
- snx27.S (sorting nexin family member 27 S homeolog): implicated via orthology, IEA based on SNX27 (Hsa)

Identifier: DOID:0051092
Synonyms: NEURODEVELOPMENTAL DISORDER WITH SEIZURES, ABSENT LANGUAGE, AND BEHAVIORAL ABNORMALITIES
Parent terms: is a autosomal recessive intellectual developmental disorder
